ZNF726 (Homo sapiens): relations recorded in curated interaction databases

ZNF726 interacts with ARHGAP24 (BioGRID) [PMID 36168627]; CBX5 (BioGRID) [PMID 33961781]; DCAF10 (BioGRID) [PMID 33961781]; PFDN2 (IntAct/BioGRID) [PMID 32296183]; TRIM24 (BioGRID) [PMID 33961781]; TRIM28 (BioGRID) [PMID 33961781]; TRIM39 (BioGRID) [PMID 33961781]; ZNF430 (BioGRID) [PMID 33961781]; ZNF492 (BioGRID) [PMID 33961781]; ZNF716 (BioGRID) [PMID 33961781].